Transcription factor: NKX6-2 (NK6 homeobox 2)
Species: Homo sapiens
Database: ChEA3 tissue library, cervix
Content: genes co-expressed with the factor in samples of this tissue

Co-expressed genes (300):
SRD5A2, PRSS2, CADM3, RSU1P3, IGKJ2, REG3A, TRGV1, PGAM2, ACSM5P1, RNF186, ANTXRLP1, ZNF727, OR5BT1P, CTD-2285G11.1, H3P4, PNOC, MGAM2, PRSS51, NUS1P2, RP11-65B7.2, MUC22, IGKJ1, CEACAM20, LDC1P, GPR79P,
RP11-382B18.5, RP11-15B24.3, AC016582.2, FAM3D, OR52V1P, CSPG4P5, RP11-166N6.3, BMS1P21, UGT2A3, MRPL42P4, AC055876.1, AC096579.13, SAA2-SAA4, AC023908.1, FXYD6-FXYD2, RP11-369J21.13, MYCN, DEFB109D, RP11-404P21.9, TRBV27, RP11-182J1.14, CYP4F24P, RP11-141C7.2, RP11-433C9.3, DEFB109B,
AC131097.4, PTP4A1P6, LINC02572, GPAA1P1, DEFB109A, AC005779.2, GUCY2C, ZNF705A, RFLNA, RP11-885B4.2, HCG22, RP11-522B15.6, GOLGA8M, SIGLEC6, IDSP1, H3-7, MRPL35P3, UBE2Q2P6, RP11-574E24.3, PFN1P4, RP5-937E21.8, ACR, SPDYE18, OR7E101P, CRNN,
RP11-206L10.8, PPP1R2P2, UBE2Q2P11, HMGN2P15, AL365273.1, RP11-1036E20.7, PARP4P3, AC130709.1, OR2A1, PGBD4P3, RP11-402G3.5, AC004381.8, FMO2, RAB44, PFN1P10, FAM238A, SHISA6, CDR1, INHCAP, PFN1P3, RP11-508N22.9, CCDC196, SYT14P1, DLGAP2, TDH,
CCDC179, RP11-236F9.2, CFAP99, DSG1, NTF3, RP11-96C23.11, ADH1C, CLDN34, KRTDAP, TMEM238L, ACSM1, RP11-741G21.1, RP11-481L19.3, OR5BK1P, RP11-73B2.6, RP11-403I13.9, CTD-2547E10.6, ACSM5, SMIM10L2A, RP11-613H2.1, NRXN1, RP11-343C2.7, FXYD2, RP11-113C12.4, RP11-303G3.6,
PAH, IGKJ4, GRIFIN, ADAM20P1, UBE2Q2P16, MYBPC1, SIGLEC17P, CFAP47, FAM90A2P, PKHD1L1, RP4-809F18.1, CYP4F25P, KRT1, ADAD2, MIPEPP3, RP11-119J18.1, ADH1A, RP11-266K4.1, RP11-301M17.1, CDX1, RP11-23J9.7, PRAC2, RP11-505K9.4, RP1-131F15.2, AC007875.2,
BP-2171C21.2, ANKRD62P1, PDE4DIPP4, GCSHP3, TSSK1B, MS4A15, SPINK7, OR5AH1P, MUC3A, CTD-2313N18.7, RTL1, CHST4, AC144568.4, PPP1R2P1, RP11-98L12.2, RP11-844P9.2, DPYS, RP13-33H18.1, RP11-231C14.6, HMGN2P38, RP13-210D15.4, PLAC9, TRIM26BP, PFN1P8, RP11-403I13.4,
GLUD1P2, ACOT6, RNY4P13, RBBP4P2, RP11-74M13.5, LINC02881, CTD-2666L21.1, RP11-481L19.2, GLUD1P6, AC090958.5, TRGV2, TBC1D26, CTD-2104P17.1, YWHAEP7, TTC36, RP11-123K3.4, RP11-690I21.3, UGT2B7, RP11-403P17.5, ITLN2, MUCL3, RP11-100G15.10, KCNK4, TAS2R12P, SSPOP,
FAM90A1, FAM86FP, PPP1R2B, SCGB2A2, FOXD3, RP11-307N16.6, TMEM191B, CH17-385C13.2, CRHBP, ANKFN1, TSPEAR, FAM90A12, CAPN3, HMGN2P35, STAB2, FIGNL2, WEE2, CYP2G1P, ABCB1, AKAP17BP, PDZK1P1, MTTP, ADAMTS19, LCE3D, GS1-259H13.13,
RP11-81A22.5, IFITM4P, HSFY2, AC213203.1, IGHE, FAM187B2P, TEX26, RP11-340E6.1, KRTAP5-2, SNX18P26, XKR7, CTC-250P20.2, RP11-1223D19.1, ERICH6, FOXS1, HMGB1P35, PFN1P6, RAB40AL, RP13-210D15.9, ACSM4, RP11-294C11.9, RP11-848G14.2, ERLEC1P1, SFTA2, TUBA3D,
RP11-84A14.6, ZNF729, RP11-211N8.3, CA3, RP11-262H14.11, LILRP2, RP11-506K19.1, SMURF2P1, CALCB, FEZF2, LAMP5, RP11-478C6.2, AP002884.2, ENPP7P2, LRCOL1, AF011889.5, RP11-472I20.5, ALDH3B2, RPL23AP51, FAM91A3P, BMS1P7, KRT18P60, OR52H2P, TMC3, RPL13,
SMIM10L2B, RPL13P6, OR5BA1P, KIF28P, ARSL, RP11-402G3.3, MBL3P, RP1-172N19.1, ADGRF5, RP11-343C2.9, GXYLT1P4, PLGLB2, KCNJ10, RP11-1223D19.2, CH17-13I23.3, RP11-848P1.9, RPS3AP34, SAA1, RP11-144C15.1, THBS4, RP11-672F9.1, C3orf85, SLC6A21P, FXYD6, HMGN2P27
